Organism: Mus musculus
Source: miEAA, GO Annotations indirect mature

microRNAs (22):
mmu-miR-10a-5p, mmu-miR-10b-5p, mmu-miR-124-3p, mmu-miR-149-5p, mmu-miR-290a-5p, mmu-miR-292a-5p, mmu-miR-29a-3p, mmu-miR-29b-3p, mmu-miR-329-3p, mmu-miR-339-5p, mmu-miR-3470a, mmu-miR-3572-3p, mmu-miR-362-3p, mmu-miR-466d-5p, mmu-miR-466f, mmu-miR-466f-5p, mmu-miR-466i-3p, mmu-miR-466i-5p, mmu-miR-466k, mmu-miR-466l-5p, mmu-miR-686, mmu-miR-706

microRNA set: microfibril (GO:0001527)
